Organism: Homo sapiens
Source: miEAA, GO Annotations indirect mature

microRNAs (225):
hsa-miR-1283, hsa-miR-6741-3p, hsa-miR-4786-5p, hsa-miR-4428, hsa-miR-519b-3p, hsa-miR-7106-5p, hsa-miR-4772-3p, hsa-miR-6867-5p, hsa-miR-152-3p, hsa-miR-6787-5p, hsa-miR-34a-5p, hsa-miR-6781-3p, hsa-miR-6811-5p, hsa-miR-148b-3p, hsa-miR-524-5p, hsa-miR-6742-3p, hsa-miR-6840-3p, hsa-miR-4284, hsa-miR-518a-5p, hsa-miR-197-3p, hsa-miR-4286, hsa-miR-6516-3p, hsa-miR-7151-3p, hsa-miR-128-3p, hsa-miR-6776-5p,
hsa-miR-506-5p, hsa-miR-4803, hsa-miR-6716-5p, hsa-miR-548g-5p, hsa-miR-548f-5p, hsa-miR-4438, hsa-let-7f-1-3p, hsa-miR-6736-3p, hsa-miR-6516-5p, hsa-miR-448, hsa-miR-6741-5p, hsa-miR-4442, hsa-miR-4717-5p, hsa-miR-92b-3p, hsa-miR-4755-3p, hsa-miR-301b-3p, hsa-miR-454-3p, hsa-miR-455-3p, hsa-miR-4529-5p, hsa-miR-155-5p, hsa-miR-223-5p, hsa-miR-212-3p, hsa-miR-3116, hsa-miR-1229-5p, hsa-miR-3133,
hsa-miR-548ac, hsa-miR-605-5p, hsa-miR-548bb-3p, hsa-miR-124-3p, hsa-miR-2682-3p, hsa-miR-205-3p, hsa-miR-6744-3p, hsa-miR-6845-3p, hsa-miR-802, hsa-miR-7-2-3p, hsa-miR-548h-3p, hsa-miR-106b-5p, hsa-miR-132-3p, hsa-miR-130a-3p, hsa-miR-4668-3p, hsa-miR-6782-5p, hsa-miR-548d-3p, hsa-miR-3942-3p, hsa-miR-548x-5p, hsa-miR-519a-3p, hsa-miR-548aj-5p, hsa-miR-5094, hsa-miR-381-3p, hsa-miR-6872-3p, hsa-miR-378a-5p,
hsa-miR-3617-5p, hsa-miR-30c-5p, hsa-miR-548aw, hsa-miR-181d-5p, hsa-miR-6817-3p, hsa-miR-4666a-3p, hsa-miR-26b-3p, hsa-miR-140-5p, hsa-miR-199a-5p, hsa-miR-148a-3p, hsa-miR-6728-3p, hsa-miR-520g-3p, hsa-miR-593-3p, hsa-miR-7-1-3p, hsa-miR-1236-3p, hsa-miR-1185-1-3p, hsa-miR-4795-5p, hsa-miR-205-5p, hsa-miR-495-3p, hsa-miR-17-5p, hsa-miR-4495, hsa-miR-6511b-5p, hsa-miR-3132, hsa-miR-4691-3p, hsa-miR-548b-3p,
hsa-miR-3605-5p, hsa-miR-3663-5p, hsa-miR-2277-3p, hsa-miR-4638-5p, hsa-miR-5011-5p, hsa-miR-4251, hsa-miR-3913-3p, hsa-miR-181a-5p, hsa-miR-1185-2-3p, hsa-let-7a-3p, hsa-miR-93-5p, hsa-miR-663a, hsa-miR-6807-5p, hsa-miR-2276-3p, hsa-miR-520h, hsa-miR-7-5p, hsa-miR-300, hsa-miR-30a-5p, hsa-miR-203b-3p, hsa-miR-20a-5p, hsa-miR-4262, hsa-miR-3187-3p, hsa-miR-548z, hsa-miR-6890-3p, hsa-miR-8485,
hsa-miR-1304-3p, hsa-miR-6499-3p, hsa-miR-181c-5p, hsa-miR-526b-3p, hsa-miR-6746-5p, hsa-miR-377-3p, hsa-miR-3176, hsa-miR-6131, hsa-miR-6787-3p, hsa-let-7b-5p, hsa-miR-6765-3p, hsa-miR-4295, hsa-miR-877-3p, hsa-miR-3613-3p, hsa-miR-106a-5p, hsa-miR-511-3p, hsa-miR-19a-3p, hsa-miR-484, hsa-miR-1307-3p, hsa-miR-4539, hsa-miR-539-5p, hsa-miR-641, hsa-miR-661, hsa-miR-1972, hsa-miR-335-5p,
hsa-miR-30d-5p, hsa-miR-4681, hsa-miR-4708-3p, hsa-miR-4709-5p, hsa-let-7b-3p, hsa-miR-6818-3p, hsa-miR-3666, hsa-miR-450b-5p, hsa-miR-1228-3p, hsa-miR-197-5p, hsa-miR-3190-5p, hsa-miR-9-5p, hsa-miR-4757-5p, hsa-miR-5688, hsa-miR-4680-5p, hsa-miR-3121-3p, hsa-miR-548c-3p, hsa-miR-572, hsa-miR-98-3p, hsa-miR-1-3p, hsa-miR-527, hsa-miR-8064, hsa-miR-149-5p, hsa-miR-1277-5p, hsa-miR-190a-3p,
hsa-miR-7158-3p, hsa-miR-545-3p, hsa-miR-4787-5p, hsa-miR-7851-3p, hsa-miR-1-5p, hsa-miR-1284, hsa-miR-20b-5p, hsa-miR-130b-3p, hsa-miR-4635, hsa-miR-519d-3p, hsa-miR-19b-3p, hsa-miR-181b-5p, hsa-miR-744-5p, hsa-miR-30b-5p, hsa-miR-1468-3p, hsa-miR-92a-3p, hsa-miR-301a-3p, hsa-miR-519c-3p, hsa-miR-4301, hsa-miR-6771-5p, hsa-miR-338-5p, hsa-miR-26b-5p, hsa-miR-7704, hsa-miR-520d-5p, hsa-miR-6894-5p,
hsa-miR-8053, hsa-miR-665, hsa-miR-455-5p, hsa-miR-6895-3p, hsa-miR-4695-3p, hsa-miR-3065-5p, hsa-let-7f-2-3p, hsa-miR-410-3p, hsa-miR-3155a, hsa-miR-6083, hsa-miR-449b-3p, hsa-miR-3922-3p, hsa-miR-2392, hsa-miR-187-5p, hsa-miR-1247-3p, hsa-miR-30e-5p, hsa-miR-3155b, hsa-miR-27b-3p, hsa-miR-216a-3p, hsa-miR-27a-3p, hsa-miR-1908-5p, hsa-miR-3529-3p, hsa-miR-299-5p, hsa-miR-3681-3p, hsa-miR-6878-3p

microRNA set: amyloid-beta clearance by cellular catabolic process (GO:0150094)
